GO term: positive regulation of transcription of nucleolar large rRNA by RNA polymerase I
Species: Candida albicans SC5314
Database: Gene Ontology annotations
Description: Any process that activates or increases the frequency, rate or extent of transcription of nuclear large rRNA mediated by RNA polymerase I.
Identifier: GO:1901838
Synonyms: activation of transcription of nuclear rRNA large Pol I transcript; positive regulation of transcription of nuclear large rRNA transcript from RNA polymerase I promoter; positive regulation of transcription of nuclear rRNA large Pol I transcript; up regulation of transcription of nuclear large rRNA transcript from RNA polymerase I promoter; up regulation of transcription of nuclear rRNA large Pol I transcript; up-regulation of transcription of nuclear large rRNA transcript from RNA polymerase I promoter
Parent terms: is a positive regulation of transcription by RNA polymerase I; is a regulation of transcription of nucleolar large rRNA by RNA polymerase I
Regulates: positively regulates nucleolar large rRNA transcription by RNA polymerase I
Aspect: biological process
Evidence codes: IBA biological aspect of ancestor

Genes annotated directly (1):
- PWP1 (rRNA-processing protein): involved in, IBA
